GOBP_ANDROGEN_RECEPTOR_SIGNALING_PATHWAY
Homo sapiens, MSigDB 2026.2.Hs, GO biological process

androgen receptor signaling pathway

Exact source: GO:0030521

Members (48):
AR, C1orf116, CST11, DAB2, DAXX, DDX17, DDX5, EFCAB6, EP300, FOXH1, FOXP1, HDAC1, HDAC6, HEYL, KDM1A, KDM3A, KDM4C, KDM5D, NCOR1, NCOR2, NKX3-1, NODAL, PARK7, PHB1, PIAS2,
PKN1, PLPP1, PMEPA1, PRMT2, RHOXF1, RNF14, RNF6, RWDD1, SAFB2, SCGB2A1, SCGB2A2, SFRP1, SIRT1, SMARCA4, TAF1, TCF21, TCF7L2, TMF1, TRIM68, USP26, ZBTB7A, ZDHHC7, ZMIZ1
